Disease: ALG1-congenital disorder of glycosylation
Species: Homo sapiens
Database: GenCC gene-disease validity submissions
Identifier: MONDO:0012052

Genes (1):
- ALG1 (ALG1 chitobiosyldiphosphodolichol beta-mannosyltransferase): definitive (autosomal recessive, Ambry Genetics); definitive (autosomal recessive, ClinGen) PMID:14709599 PMID:14973782; strong (autosomal recessive, Labcorp Genetics (formerly Invitae)) PMID:9762608 PMID:14709599; supportive (autosomal recessive, Orphanet) PMID:20301507; 3 more
